Primary Neural Tube Formation (GO:0014020)
Homo sapiens, Enrichr library GO Biological Process 2026

Set type: genes annotated to a Gene Ontology biological process
Resource: http://www.geneontology.org/

Genes (29):
- BBS4 (Bardet-Biedl syndrome 4)
- BCL10 (BCL10 immune signaling adaptor)
- CELSR1 (cadherin EGF LAG seven-pass G-type receptor 1)
- COBL (cordon-bleu WH2 repeat protein)
- DEAF1 (DEAF1 transcription factor)
- DLC1 (DLC1 Rho GTPase activating protein)
- DVL2 (dishevelled segment polarity protein 2)
- FUZ (fuzzy planar cell polarity protein)
- GRHL2 (grainyhead like transcription factor 2)
- GRHL3 (grainyhead like transcription factor 3)
- IFT122 (intraflagellar transport 122)
- LMO4 (LIM domain only 4)
- LRP2 (LDL receptor related protein 2)
- MTHFD1 (methylenetetrahydrofolate dehydrogenase, cyclohydrolase and formyltetrahydrofolate synthetase 1)
- MTHFD1L (methylenetetrahydrofolate dehydrogenase (NADP+ dependent) 1 like)
- MTHFR (methylenetetrahydrofolate reductase)
- PAX2 (paired box 2)
- PHACTR4 (phosphatase and actin regulator 4)
- PLXNB2 (plexin B2)
- PRICKLE1 (prickle planar cell polarity protein 1)
- SCRIB (scribble planar cell polarity protein)
- SEMA4C (semaphorin 4C)
- SKI (SKI proto-oncogene)
- STIL (STIL centriolar assembly protein)
- TGFB1 (transforming growth factor beta 1)
- TGFB2 (transforming growth factor beta 2)
- TSC2 (TSC complex subunit 2)
- VANGL2 (VANGL planar cell polarity protein 2)
- VASP (vasodilator stimulated phosphoprotein)
